Organism: Caenorhabditis elegans
Source: WormEnrichr library Coexpression Predicted GO Biological Process 2018
Set type: genes predicted for the term from their co-expression with genes already linked to it

Genes (180):
aat-3 abch-1 ags-3 aptf-1 arf-1 arl-3 ast-1 atg-4.1 B0205.4 bbs-1 bbs-2 bbs-8 bro-1 bus-17 bus-18 C56G2.4 calf-1 cav-2 cdc-25.2 ced-11 ceh-20 ceh-22 ceh-27 ceh-28 ceh-30
ceh-31 ceh-32 ceh-34 ceh-36 ceh-37 ceh-6 ces-1 cfz-2 che-13 che-2 cka-2 clhm-1 cnd-1 coh-1 cope-1 cpd-2 cst-1 cwn-1 cyd-1 D1005.2 daf-10 daf-19 dct-1 dgn-1 dma-1
dpy-27 dyf-1 dyf-18 ebax-1 egl-18 egl-30 egl-38 egl-46 ehn-3 erd-2.1 ergi-1 ets-5 eya-1 F14B4.1 F26E4.3 F41E7.2 F47G4.4 F48F7.3 F57B9.1 fax-1 fox-1 galt-1 gei-4 gldi-4 glr-8
ham-1 hbl-1 hch-1 his-41 his-72 hlh-13 hlh-14 hlh-15 hlh-4 hlh-6 hmg-1.2 hst-3.2 ift-20 ifta-2 jbts-14 K07C11.10 kal-1 kap-1 ldb-1 lgc-20 lgc-27 lgc-28 lgl-1 lim-4 lim-7
lin-11 lin-32 lin-66 lpr-1 lpr-4 lpr-6 lrch-1 lsy-2 mab-20 mab-21 mec-8 mig-1 mig-10 mig-13 mig-17 mks-2 mks-3 mksr-1 mksr-2 mls-1 mls-2 mps-2 nab-1 ncap-1 nmgp-1
nphp-1 nsy-4 osm-12 osm-5 osm-6 pha-2 pha-4 plr-1 plx-2 pmk-3 R04B3.2 rabr-1 rhgf-2 ric-19 sdn-1 sfrp-1 sgn-1 sor-1 sorf-1 sptf-1 srh-127 srh-219 srh-25 sym-2 T06C12.12
T09F5.1 tap-1 tba-6 tbx-2 tlp-1 tmem-218 tmem-231 tsp-21 ttr-52 ttx-1 twf-2 twk-35 unc-115 unc-3 unc-30 unc-39 unc-42 unc-5 unc-6 unc-62 unc-86 vab-3 vps-25 W03F9.4 W09D10.5
wts-1 xbx-1 Y71F9AR.2 zag-1 ZK792.7

Gene list: neuron fate specification (GO:0048665)
